AURKB (aurora kinase B)
Homo sapiens, KEA3, mentha library

Content: binding partners from mentha

Interacting proteins (195):
AARS1, ABR, AJUBA, AMOT, ANKRD17, ANKZF1, APP, AURKA, AURKB, AURKC, BARD1, BCL2L11, BIRC5, BIRC6, BRCA2, BUB1B, CBX3, CBX5, CCDC8, CDC14B, CDC20, CDC27, CDC37, CDC5L, CDC73,
CDCA8, CDK1, CDKN2A, CENPA, CEP131, CEP152, CEP170, CEP192, CIB1, CLINT1, CNTRL, CUL3, CYLD, DCTN1, DCUN1D1, DDB1, DDX18, DDX24, DDX5, DDX54, DES, DHX37, DOCK7, DPM1, DTL,
DUSP6, EIF4EBP3, EIF4ENIF1, ENDOG, EP300, EVI5, FBXL2, FBXW7, FKBP5, FLOT1, FTH1, FTSJ3, FZR1, GAS2L3, GFAP, GIGYF2, GRPEL1, GTF3C3, GTPBP4, H2AC19, H2AC20, H2BC10, H2BC21, H3-4, H3C12,
H3C13, HAGH, HASPIN, HDAC5, HERC2, HNRNPA1, HNRNPU, HSP90AA1, HSP90AB1, HSPA1A, HSPA5, HSPA9, HSPD1, HYOU1, INCENP, IRS4, JUN, KIF20A, KIF5B, KLHL13, KLHL21, KLHL9, LANCL1, LATS1, LATS2,
LNX1, LRPPRC, LYAR, MAP9, MAPK6, MAPRE1, MAPRE2, MAPRE3, MARK2, MIA3, MICU1, MOGS, MRPS27, MTMR1, MYBBP1A, MYH14, NAT10, NCAPH, NDC80, NIM1K, NOC2L, NPM1, NSL1, NSUN2, NUF2,
NUP205, OFD1, PHKB, PKM, PLEKHA5, PPFIA1, PPM1B, PPP1CA, PPP1R13L, PPP2CA, PPP6C, PRKN, PRPF3, PRRC2C, PSMA3, PTPA, PUM1, RACGAP1, RACK1, RAD52, RASSF1, RAVER1, RB1, RBM12B, RBM28,
RCC2, RIF1, RIPK4, RPL10, RPS16, RPS25, RPS27, RPS4X, RRP12, SEC16A, SEPTIN1, SGO1, SHARPIN, SKA1, SKA3, SKP2, SMARCC1, SNW1, SPAST, STK3, STK4, SUGP2, SUGT1, SURF6, TACC1,
TBC1D4, TBL3, TCEAL4, TFG, TP53, TPX2, TTK, TUBA1A, TUBA1C, TUBB, UBASH3B, UBB, UBC, UBE2I, UBR4, UBR5, VRK1, XPO1, ZC3HAV1, ZFP30
